BENIDIPINE
Homo sapiens, DGIdb

Targets (4):
- CACNA1C (calcium voltage-gated channel subunit alpha1 C): blocker; ChEMBL, GuideToPharmacology
- CACNA1D (calcium voltage-gated channel subunit alpha1 D): blocker; ChEMBL
- CACNA1F (calcium voltage-gated channel subunit alpha1 F): blocker; ChEMBL
- CACNA1S (calcium voltage-gated channel subunit alpha1 S): blocker; ChEMBL
